# KP4_PANCREAS

Organism: Homo sapiens
Source: Harmonizome dataset CCLE Cell Line Proteomics
Set type: cell line
Association: gene-cell line associations by differential expression of genes across cell lines
Measurement: protein expression by mass spectrometry

Pancreatic Adenocarcinoma cell line (Cancer Cell Line Encyclopedia)

Genes (345):
DDX31, GCLC, MRPL22, GRHL1, VPS51, EDEM1, CCNYL1, ASCC2, DIP2C, RPL37, WDR41, MTRF1L, SLC12A9, PHKG2, PTGS2, UTP15, POLRMT, ACAP1, RGP1, XXYLT1, KRT72, TFR2, EFNA1, MTMR12, GNAQ,
CYP51A1, LRRC8A, ZNF598, MRPL4, ARG2, BRPF1, AAR2, MAU2, NBAS, FIGNL1, PHF6, ZNF410, PKM, MTHFD2L, MRPS9, LYST, CEP152, PPIL4, RUNX2, PLP2, HLA-B, REEP3, PPP3CB, UBE2E2, EARS2,
ITGA7, CRYAB, TUT7, COG3, GARS1, ZBTB11, ERG28, QPRT, PIK3CD, ICAM2, TRIM33, FBLN1, STAP2, CYTH3, ARID1B, USP8, C14orf93, ZMYND11, PHF14, COPZ2, PCK2, TCERG1, EP400, SMARCA2, BCL11A,
SRC, PROS1, GSPT1, TESC, NR5A1, GGCX, TSC2, EFHD2, HDGF, NUB1, ENO3, LZIC, RAVER2, EIF2AK3, PAK4, PEX1, PPP2R5C, FAM114A2, AFP, TTC5, LRRC14, USP39, EMC2, CLN5, RRBP1,
WDCP, NRAS, CHMP1B, UBXN4, PDLIM3, MRPL51, ZNF609, PEX12, TAF1, GPKOW, ERGIC2, GRIPAP1, UTP3, ANKRD44, TSC22D3, ANAPC11, PPFIA2, CAPN7, RAB27B, MRPS30, PSIP1, TFAP2C, AKAP17A, TMT1A, PKN2,
FAM219A, UQCR10, TRMT1L, DDX4, NUP210, EDEM2, RHOA, RDH11, DHDDS, RCC1L, ARNT, DHX9, HNRNPA1, DNAJA4, SYTL2, GDI2, DNAAF5, OSBPL9, PFAS, AFG1L, VPS33B, SMPD4, ATP6AP2, FN1, CTTN,
KRT79, JTB, PPP4R3B, GMFB, GTF3A, DDX47, KANK1, ARMH3, DNAJC14, GCLM, TBC1D9, MAP7D2, SH3RF1, SPG11, TUBGCP2, RARS1, ADAM15, HSP90AB1, ACTN1, RPL14, KRIT1, PANK2, USP51, MOCS2, ASXL1,
CLPTM1, USP25, UBE3C, CNBP, XPO7, SCAMP2, B3GNT3, FAM133B, ARHGEF1, EIF3I, APAF1, NIBAN2, IQSEC1, MRPS23, PRKACB, CYP20A1, PRG2, DHRS13, SLC3A2, COG1, TMEM70, ACP3, ATP11C, CDK8, GPHN,
MGST3, GRSF1, ALG8, DMAP1, DHX40, MTMR9, POGLUT2, ACOT2, FAAH, C1R, SRSF7, STT3B, UBASH3B, TSPAN8, RPS6KC1, BSCL2, KIAA0319L, SLC5A6, IGF2BP3, CENPM, B4GALT1, ARCN1, PHIP, DHX37, ZNF512,
WDR19, SPARC, SNX3, ZPR1, FOXO1, HAUS4, SSR3, SNAP91, TMED1, DIS3, ITGA6, QPCTL, HUWE1, KANSL2, DDX1, PIEZO1, STK38, RNPS1, ZNF451, PGAM1, MIS12, RPS6KA3, PRDX6, UBFD1, SMC6,
PNKP, GLE1, OARD1, MICAL1, ANAPC16, TRIM22, SRRM2, RAB33A, NR2C2, RPS6KA1, ZMIZ1, LSS, RFC4, GNL1, DAGLB, PTTG1, GTPBP6, FASTKD2, ITGB1BP1, ITGA2, NAGLU, UBE2Q1, ATG4C, EIF4G1, DDB1,
BTAF1, PYURF, CRELD1, PLCG1, ACTG1, RIOK2, ARHGAP30, TSLIG3B, BCAS2, CDPF1, OPLAH, DDRGK1, TEAD3, KDM3A, BROX, TUSC1, AGPAT5, SMG9, SLC2A8, UGGT1, RAPGEF2, SLC9D1, ARIH1, STING1, TTI2,
ITIH4, NFYA, CRAT, ZNF574, FYB1, SLC11A2, GALNT6, SDAD1, EHBP1, HEXIM1, BEND5, BAZ2A, MIOS, DYNLRB1, HELZ2, PARP16, RPTOR, HLA-C, BNIP1, RPL28, SATB2, KYAT1, CD151, HGSNAT, SMARCD1,
DHX33, LSM1, TARDBP, GLMP, NANP, DCAF13, MCM2, GPRC5A, COPS5, NDUFAF7, TOP2A, RARS2, TAF4, CTNNA1, PWP2, ACOT7, CHAF1A, ANKRD12, SLPI, ZC3H11A

Link: https://depmap.org/portal/cell_line/KP4_PANCREAS
